# lens morphogenesis in camera-type eye

Organism: Canis lupus familiaris
Source: Gene Ontology annotations
Aspect: biological process
Evidence codes: IBA biological aspect of ancestor; IEA electronic annotation; ISS sequence or structural similarity

The process in which the anatomical structures of the lens are generated and organized. The lens is a transparent structure in the eye through which light is focused onto the retina. An example of this process is found in Mus musculus.

Genes annotated directly (4):
- LCTL (lactase like): involved in, IEA
- PROX1 (prospero homeobox 1): involved in, IEA
- SOX11 (SRY-box transcription factor 11): involved in, IEA
- TDRD7 (tudor domain containing 7): involved in, IBA; IEA; ISS

Further genes annotated to more specific terms (3):
- ATF4 (activating transcription factor 4)
- HIPK2 (homeodomain interacting protein kinase 2)
- EPHA2 (EPH receptor A2)

Identifier: GO:0002089
Synonyms: lens morphogenesis; lens morphogenesis in camera-style eye
Parent terms: is a anatomical structure morphogenesis; part of lens development in camera-type eye; part of camera-type eye morphogenesis
Child terms with annotated genes: lens induction in camera-type eye (1); lens fiber cell morphogenesis (3)
